MP:0005026 decreased susceptibility to parasitic infection
Mus musculus, Enrichr library MGI Mammalian Phenotype 2017

Set type: genes associated with a phenotype

Genes (28):
Tnf Vdr Ank1 Ifng Spta1 Il6ra Vtcn1 Tlr9 Rag2 Il13 Retnlb Lta Ucp2 Mrc1 Fcgr2b Ciita Tlr2 Pklr Foxn1 Cd274 B2m Bcl2a1a Myd88 Il13ra1 Cd81
Aqp9 Il4 HLA-DQB1
